kidney mesenchyme development
Mus musculus, Gene Ontology annotations

The biological process whose specific outcome is the progression of a kidney mesenchyme from an initial condition to its mature state. This process begins with the formation of kidney mesenchyme and ends with the mature structure. Kidney mesenchyme is the tissue made up of loosely connected mesenchymal cells in the kidney.

Identifier: GO:0072074
Parent terms: is a mesenchyme development; part of kidney development
Child terms with annotated genes: metanephric mesenchyme development (12); nephrogenic mesenchyme development (3); kidney mesenchyme morphogenesis (3); kidney mesenchymal cell proliferation (3); mesenchymal cell differentiation involved in kidney development (7)
Aspect: biological process
Evidence codes: IEA electronic annotation

Genes annotated directly (2):
- Six1 (sine oculis-related homeobox 1): involved in, IEA
- Six2 (sine oculis-related homeobox 2): involved in, IEA

Further genes annotated to more specific terms (13):
Amer1, Bmp7, Foxd1, Osr1, Pax2, Pkd2, Shh, Six4, Smad4, Stat1, Tcf21, Wnt4, Wt1
